Set: NCIH2052
Species: Homo sapiens
Database: Harmonizome dataset CCLE Cell Line Gene Mutation Profiles
Description: disease: mesothelioma (pleura primary) (Cell Line Ontology, CLO_0008042)
Set type: cell line
Association: gene-cell line associations by mutation of gene in cell line
Measurement: gene mutation by hybrid capture sequencing

Genes (19):
- RPTOR (regulatory associated protein of MTOR complex 1)
- ADAM17 (ADAM metallopeptidase domain 17)
- CNTN5 (contactin 5)
- AKAP9 (A-kinase anchoring protein 9)
- TAB2 (TGF-beta activated kinase 1 (MAP3K7) binding protein 2)
- ADAM28 (ADAM metallopeptidase domain 28)
- ROBO1 (roundabout guidance receptor 1)
- TPR (translocated promoter region, nuclear basket protein)
- ABCC4 (ATP binding cassette subfamily C member 4 (PEL blood group))
- MCF2 (MCF.2 cell line derived transforming sequence)
- NPR1 (natriuretic peptide receptor 1)
- SPTAN1 (spectrin alpha, non-erythrocytic 1)
- PIK3C2G (phosphatidylinositol-4-phosphate 3-kinase catalytic subunit type 2 gamma)
- EIF2AK3 (eukaryotic translation initiation factor 2 alpha kinase 3)
- PDE4DIP (phosphodiesterase 4D interacting protein)
- SCARA5 (scavenger receptor class A member 5)
- SMG1 (SMG1 nonsense mediated mRNA decay associated PI3K related kinase)
- CDK11B (cyclin dependent kinase 11B)
- ULK3 (unc-51 like kinase 3)
